# stratum lacunosum-moleculare of caudal CA1

Organism: Homo sapiens
Source: Harmonizome dataset Allen Brain Atlas Prenatal Human Brain Tissue Gene Expression Profiles
Set type: tissue
Association: gene-tissue associations by differential expression of gene across tissues
Measurement: gene expression by microarray

High expression (1641):
MBD3 CCDC177 HIPK4 CIDEB SLAMF9 KRTAP19-6 RAB43 SPEG VTN ATF1 PPP1R3C CACNA1H GDF7 CNBD2 SLC16A1 MBD1 LINC03040 ADAMTS13 LBX1 CXCL14 FILIP1L SPAG11B LCE3E SRARP LOC155060
TMEM120B NANOS3 IL17D ABCB1 MAP4 SNAI3-AS1 ADRA2C KLHDC7A SOX17 KCNQ2 MMP28 C2CD4C BEAN1 DLGAP3 GP1BB ZBTB47 GNA11 CCNH RGS5 MAP3K10 KCNMB1 SLC67A1-AS KCNH3 CYB5R3 DUSP8
RCVRN TCF23 CCDC97 GAB4 OR2A4 FAHD2B ZNF628 MAFIP ANKRD13B FBXO41 SCARF2 ACVRL1 LINC00319 TIMM50 SBF1 MECOM KLK7 CPA5 SERINC4 BAALC ZBTB7A CSPG4 SHANK3 KRTAP19-8 ENSA
HIGD1B TMEM86B ERICH4 XIRP2 CLEC4M CLDN2 OR11H6 ZNF707 SHISA6 MAP4K1 ABHD17AP3 HMGA1 SLC3A2 WWC2-AS2 TGM7 DEGS2 MAGEB1 DGKZ ZBTB42 DCAF8L2 RGCC P2RX3 SIGIRR GRM2 OR2T6
CCDC187 SLC36A3 ICAM2 TAF15 ZNF592 KCNJ8 GAST HGC6.3 NKX2-5 CASKIN1 SSX3 LRRC20 SLCO2A1 MYBBP1A POLR2J2 KRTAP5-1 OR13C4 NEURL1 SLC25A23 PGAP3 APOA1 PBLD TNK2 SLC7A1 CCL16
TAPT1-AS1 LINC02693 NPAS3 FAM47B CDK11B GJA4 TNXB TBKBP1 FOXQ1 S100Z NSMF ANKRD53 BMP8B ALDH16A1 IFI35 KLF2 ABCC11 LMOD1 CCL21 CPLX2 ROBO4 LLGL2 LRRC41 LOC100129455 LYNX1
FOXF2 PHETA2 NPHS2 TSACC NPIPB5 GATD1 RAPSN ZBTB26 PRB4 ESM1 POMC DDN MTSS2 LOC113230 ADM2 THBD SLC25A6 CRISP2 CD79A OR5L2 CDSN PPP1R16A TRIM26 RHBDL1 FAM193B
LRRC56 ERG PKNOX2 SLC27A1 CD4 MFSD2A NTN3 XPNPEP2 GATAD2A TP73 ECM1 LOC649305 FOXS1 SPACA3 TMEM219 KLF14 LOC100287869 KDR AVPR2 LCE1E CLEC3B ITM2A DYNC1LI2 SUPT4H1 ZNF358
PPP1R3F LOC344593 KCNAB2 NPAS1 SEPTIN7P9 MGAT5 TEKT3 VSIR SLC38A5 ABHD17AP4 LRRC75A H1-7 MYL3 C8orf74 BEST4 S1PR4 LOC100132304 SPN COL10A1 MFGE8 SPMAP2 HPSE2 NOS2 CTAG2 ALX4
GBP4 DLX3 TAF10 CHRNB4 ECSCR SFTA1P PRELP TMEM204 PRODH ST20 IGLON5 CT47A3 ARNT2 TMEM119 TMEM277P RNF126 KRTAP6-2 PPP6R1 GPR3 FAM138F LINC00545 IL17C ZFPM1 LOC100130264 MRPL2
CCNY RPL23AP7 CRPPA HDGF SWSAP1 ZNF157 MUC16 WFIKKN1 OTUD6A LOC346329 RHOXF1 NPIPB8 MLXIPL ZNF524 ST6GALNAC6 ZNF575 VMO1 ABHD17A GNG13 ESAM GNAQ EBF4 CLLU1 LCK IYD
ELOVL1 TRIM14 FGR AOC1 ITGA5 MIXL1 DEFB136 SYNJ2BP MSL1 TUBE1 STK32A NIBAN2 ELOB CACNA1I OR2W5 CSHL1 BGN RARA SNX22 ST3GAL2 LRRC4B PACS2 WDTC1 VAMP2 LCE1C
PAX4 SLC12A9 DMRT2 ANKRD23 ABCC13 ABCG2 C20orf141 IL9R DCAF12L2 SPATA12 VPREB3 SLC25A47 ADGRF2P MIER2 TRIM74 GDPD4 PLEKHN1 PSG9 CCDC83 C14orf132 ZNF853 MEFV TBATA IL21 PREX1
ZC4H2 IGFBP7 ZG16B VWA7 SHC3 GAREM2 HOXA9 DDR2 EPAS1 PCSK4 LINC02897 FTL NF2 ERN2 HSPC081 PPBP TM4SF1 PDXK REEP6 IGF1 SHANK2-AS3 ATAD3C USP41P MAP4K2 RHAG
LYPD3 ACSL5 CAVIN3 GPR84 FBRS SARM1 EVI5L ABCB4 SLC52A1 VWF BHLHE23 SNPH GDF11 SGSM2 SAMD14 SCGB1A1 S100A14 CDK11A ASB16 CDR2L HSDL2-AS1 PTPN22 TMEM144 HPD TMCC2
MMRN2 SBK2 GNRH2 PF4 ZNF787 FTH1 OR51M1 OR6B3 CCL20 C12orf71 DVL1 HRK POM121L12 SSBP4 CIMAP1D RPL32 HNF1A-AS1 SLC6A6 TMPRSS11F EXTL1 RHPN1 TBXA2R KRTAP4-8 SACK1H SLC34A3
TAFA5 FGF13 CCK SIM2 LINC01547 CES2 FLJ13224 CIMIP7 YES1 ACKR2 IFNAR2 VPS9D1 NRG2 CTRC KRT28 CARMN DNAJB8 CBFA2T3 TASL HDAC5 LOC100128288 PDCD4-AS1 MVP RNF31 FLT1
JOSD2 RASL12 RPS2 OR2H1 HTR3C LMO2 ERVV-1 TREML1 MAMDC4 KCNQ1 LRTOMT R3HDM4 TTTY15 TBX5 LPAR5 DUX4L15 FAM234A COXFA4L2 APOA4 PLAC4 EVX1 LINC00479 MYRFL DNAH3 DACT3
ZMIZ2 MUS81 MAFG EVA1B SLC43A1 FOXF1 PIP FAM47C DAZL CRTC1 PRRG3 LRP3 FLYWCH2 TPSD1 ZNF704 PPBPP1 KRTAP2-4 SARDH KIR3DL1 KRT81 FAM110D NKX2-3 APLNR PIDD1 VSIG10L
HAMP CDKN2A SLC5A12 REXO1 OR2T12 PP14571 GPSM3 NOL6 ALPG TPCN2 MLLT6 DOK6 HTR1F MIA2 SERPINF2 PCAT4 STRA6 HCN2 ZNRF4 RHOG HSPA12B HMX3 LRRC32 SCARF1 TLE2
SS18 USF3 PRSS58 KRTAP19-2 ZNF366 GIMAP7 PNMA8B CDC42EP5 URAD PRX POLR2A LTBP4 MON1B DMRTC2 PYGO1 WDR37 RAB1B GLTPD2 CREB3L1 MNX1-AS1 LOC401021 CRYBB2 HSF1 CYP11B1 LENEP
P2RX2 LINC00921 LINC00261 GNG4 CTRB2 UNC93B5 GUCA2B CIROZ VGLL3 SRMS HOXD9 RNASE13 NES GCM1 TBC1D29P PPDPF UBXN6 VSIG1 COX6A1 ZDHHC20 MAZ DMTN MOGAT2 PLA2G4E ZNF880
C1QTNF4 GIMAP6 CDC50B OR2A2 HELZ2 VGF RAP2C CAVIN2 DUSP8P1 CDH24 GIMAP1 ZNF579 SESN3 PPBPP2 GJC2 FAR2P1 FBF1 FOXL1 TRAF3IP2 GPIHBP1 DCST1 TMEM184A SHE CCDC196 CLDN5
MUC3A SKI CTBP1 SIPA1 B4GALT2 FGFRL1 DNMT3L OR1D2 PTMS OR5K3 FBXO10 RPS6KA2 MVB12B FHOD1 CFP TMEM92 CHST13 SIGMAR1 NDOR1 GPR4 ITIH6 TFE3 TBC1D27P ALX3 IL32
TNS3 KRTAP5-8 RAET1E DNAH17 LOC100131582 LCE1B CYP3A4 TMEM191B XYLB PDGFRB NPW DEFB126 ICAM5 TAPBPL FITM1 MEX3D LOC389607 UPK2 BRD3OS LCE3A CSPG5 SPATA1 MAP1LC3C FAM215A IL7R
TM4SF18 WBP1 TATDN2 POLR3H TRAPPC14 KRTAP1-3 FBXW4 YBX1 MSLNL RGS11 ARHGAP4 GPHB5 TCL1A EVX2 CHMP4C NPDC1 SOAT2 LTBR CLDN15 RNF157 LCE1A APOL3 ADAMTSL5 FAM124B MYO15B
GBP2 VWA2 PHOX2A NFYC OR4D6 LCE5A TEK FTMT SULT1C3 CENPB ASPNAT ALOXE3 ERCC2 TLR9 CHRM4 CSH1 RPS2P32 LOC642852 CYB5R5 UACA ANP32AP1 TSPAN10 TEX56P LOC100288860 LOC648987
HHLA2 KRTAP21-2 LINC01144 GDF2 LIMS2 CDKN2A-AS1 DNAH2 PRG2 ANAPC1 NDUFA3 RAMP2 TMEM201 KIF13B TOR4A VN1R64P SMIM22 C10orf55 TLK1 NBEAL2 TRIM16L USP54 IQCF5 GPR63 TMEM37 LINC02914
CDKN1A ENHO CDK5R2 MBD3L3 FCAMR FCSK RASIP1 POU2F2 B4GALNT4 LOC401127 MMP17 RALGAPB CA1 DPRX KIAA1614 SIGLEC14 ABRA LOC439951 TMEM63B TAF3 PLLP SPINK7 DAB2IP IFITM4P FLT3LG
AGAP9 FBLN2 REM2 HID1 SMAGP LINC00957 POMZP3 KRTAP5-10 COL4A1 EIF5B GPX5 KRT14 ANKRD24 SPO11 LOC729173 DEFB1 BCAM ORMDL3 CNGB1 NEU2 MAFA LY6G6E OR2A1 TRIM41 NRTN
LOC729683 TMEM151A HAPLN3 CYP51A1 HIPK2 ELANE GPR153 NEUROG3 ZBTB9 IQSEC2 NBPF10 ZNF275 NUMBL BMPER VSX1 NLRP4 LOC100130071 SMARCD2 IFITM5 NBPF8 RIN1 CCDC3 RASD2 ETS1 SPDEF
ICOSLG LOC646513 FAM201A BICDL1 UMOD EPN2 MC3R CRACDL ADCY5 FHIP2B ZNF517 CACNA1E CASP10 LIME1 JADE3 ATG4D SLC5A2 RGS12 NPIPB4 OR2D2 INSYN2B FAM193A HTRA3 C1QTNF6 TBX6
ANP32BP1 FAM186B TGFB3 TRIM35 LRRC26 EPHA2 ZNF467 TTLL3 FBRSL1 CIDECP1 HTATSF1 MSLN MTND4P12 MARK2 SLC30A2 FOXE1 SLC6A12 TP53TG1 PTGFR RPL12 FLT4 ID1 HMGCS2 HHLA1 SFXN5
PHGR1 SPPL2C TLX1 OR10K1 GSX1 KCNIP3 FAM162B LOC148430 LOC729680 TCAM1P ASB16-AS1 NTNG2 PECAM1 BCAR4 LXN FOXC1 DDX31 C2orf42 ZNF431 NR2E3 SLC6A1 SCP2D1 LINC02907 C1orf54 KCNV2
LOC100131294 ZNF777 OR5AP2 DEFB128 MYL9 DIO2 SH3TC1 SLC5A5 PPP1R3G GNLY OLIG2 ELMOD2 RAB13 APOC4 TRIM10 LOC645166 LY6G5C TMEM150B TSR2 NID2 C12orf56 ANKS3 CLDN6 ACSF2 ROBO3
ZNF672 DEFB124 EGFL8 DIPK2B TSPAN11 H4C16 PRR27 ITGA11 LMTK2 SPINDOC PGAP2 HCAR1 OPRD1 SAMD1 SRGN STX17-AS1 AQP7P1 ODF1 GLTP OR10G2 HTR3A BCL6B PSPH LCN15 CCDC70
FAM107A TRAF7 TEDAR ANP32CP TAMALIN RNF168 DRD4 UCP1 CENPL SLC12A3 NUDT17 IGFBP5 NAA60 PARP10 SMR3B CRX MRGPRG-AS1 KRTAP27-1 PLEKHF1 ADORA2A OVOS1P SLC9A3 IFI44L REXO1L1P PLCD3
NCLN SACK1A NPFFR1 ORM1 IZUMO1R ZEB1 FAM168B SIRPB2 LCN1 C3P1 CT45A1 MYL5 FREY1 ASIC3 PDE6A CYP3A7 ADCY4 SELP CYTL1 CASC3 LOC100131785 MYOF NPIPA5 GMNC E2F4
PCDH12 HYAL1 MYLK3 MIR205HG TPBG PPP1R16B RPL31P11 FBXL19 KIF1C PLA2G5 PPM1H OR1L6 GAB2 IRAK2 LOC401480 INTS1 PAQR6 LCT TMEM174 NR5A2 ELFN2 OR9Q2 GPT DCD KLK2
CES3 PLXNB3 LINC00663 CT47A11 SRRM5 TACR1 VGLL2 SEMA3G RBMS2 SAP18 SHROOM1 PROCR ZNF804B TCEAL5 TRAPPC2L MMP23A RAC3 SLC39A13 NOXO1 WWOX LRRC25 OTUD5 TDRG1 BBLN HAO1
CD27 VCY UPK3B KRTAP6-1 OR2V2 DESI1 SYTL3 IDO1 PYGM TMED6 ACOT6 TP53INP2 ZNF598 OR4A15 ANP32B UQCRHP2 ATXN1L ZBTB8B TXLNG GHRHR SLC22A12 ZNF66 B3GNT6 GNB3 VSTM5
LOC284009 LHB ARTN MAX JPH4 FRMD1 LOC100129852 RUNX2 ADAMTS10 HEPACAM2 NOS3 H3Y1 PRSS56 LINC00312 EFNB1 COL6A3 EXOSC6 OR52N4 POMGNT2 HHEX KAAG1 ASPG ATP5ME COL20A1 ADGRA2
MIB2 CACNA1S FLJ13744 PODXL SLITRK6 DMRT3 IQSEC3 RASGRP3 ADRA1D ID3 HBZ SMARCC2 KIR2DL4 LINGO4 HAR1A TSPYL2 SMCR5 PITPNM1 NAPSA SERPINA11 GPR15LG EMC8 GLMP MISP PRR5
APCDD1L SLC5A8 SLC6A3 APLN PIK3R6 HTR3B ADARB2-AS1 C10orf62 NMUR2 OR10J3 ZNF341 RSPH6A TLCD5 CLEC2A FHIT ZBED11 FYCO1 RAB37 IRX6 BHLHA15 TRPV6 INF2 ZNF962P LMCD1 PRR7
TMEM255B RCOR2 KMT2D CRTAP ZAP70 CHMP4B POFUT1 SSU72L6 KRTAP19-1 DGCR5 BICRA CEACAM16 IGHG2 LDHB LOC554207 GCNA CD82 OAS3 CCN5 SPATA45 IFITM2 IDS CCDC192 VESTAR LOC648771
CCL17 CACNA1A ACSM6 TMIGD1 ASTL KRTAP19-7 MBOAT4 PLA2G4F RTN4RL2 FASTK TRAPPC3L ACSBG2 HBBP1 KRTAP3-1 KAT7 GSN PRSS21 TMEM175 CYP2B7P FAM9B TTC7B LBX2 RUNX3 KANK3 FGF8
OR13H1 ADA2 TMEM278 CSAG1 DISC1 OVGP1 SLC4A1 QRFP UFC1 MSI1 IL3RA SERHL2 NXF3 LOC100288908 ARC ALPP INKA2 RPL23AP53 TAS2R39 RPSAP52 ATP6V0E2 AKIRIN2 LOC441528 KLF4 REEP2
P3H1 RETNLB PADI4 GPR179 ZNF444 MDFI RPL36 PSORS1C1 RPL14 SAA1 NACC1 FAM223A CPED1 HBE1 HELT CCL28 RPL38 NANOG KRT27 ATP5F1EP2 SPATA2L OXER1 C16orf78 FNDC10 WWC3
ARHGEF10 STK25 CTLA4 IRF2 WFDC10B UPB1 CLPP GABRQ LOC729409 CALCB CYP27B1 CHRNA4 SHANK1 FARP1 WDR5 MYOG ZNF730 PCNX3 MUC6 C9orf163 JPX GIMAP8 CIDEC HNF1A IL17RA
RASGRF2 ZNF429 SLC7A5 ADH1C RPSAP15 EVL ADORA2B FGF3 C10orf53 ITPK1 SLC4A5 BMP8A RTL3 LOC642131 ADRA1A SUPT3H PRSS2 CYP11B2 PRKACG RNASE2CP OR2A14 MYOD1 LOC284412 MOV10 RADIL
OR10H2 KLRF1 MZF1 DEFB103B GKN1 TMEM100 UBL4B CDA KRTAP9-2 MOS KANK1 SIX5 SLC35G4 HLA-E PURA SLC27A3 LAMA4 CSN1S2AP MIR646HG GCSAM TCHP CD320 PTGES2-DT SOX7 PEDS1-UBE2V1
RAX NME3 RHOJ SPTB CRLF2 TEAD4 SLC39A5 SYT8 TIE1 ZNF295-AS1 DUX4L3 HOXC11 CBLC UNKL SHISA7 SP6 C16orf96 BSPH1 CALML5 FCER1A WFDC3 CD9 NKX1-2 TRIM49B CILP2
TFF3 SEPTIN7P2 TMEM187 CFH LOC100289026 LRRC43 CIC GNG5 DENND4B DTX2 LINC02870 PRM3 NDUFB10 HMX2 GMFG TMBIM1 ASPN CCM2L PLXND1 RPL13P5 DUSP6 MINAR2 KRTAP21-1 CADM4 CD3E
MYH4 PTPN23 GSX2 GIMAP5 DNASE1L3 NHS FOXL2 RPSAP9 CLEC14A PLN GH1 STEAP4 IFITM3 OXT MCM3AP RAB11FIP3 SOX14 PRMT6 AJM1 OSMR RPL19 OR2M1P PPP1R12C LOC200726 IL12B
AHSP CXorf65 SDS CDC42EP1 NKD2 NDRG2 HOXA7 LPAR1 OR8H2 DUOXA1 PRR32 HGS LOC100288570 HAPLN1 ZNF56P TSR1 LINC00670 ABLIM3 IFITM1 KRTAP10-10 SSR4 FTH1P20 FAM157A LINC00917 GAS8-AS1
C22orf39 LOC100128361 FGF4 IL25 SLC39A8 LINC00115 DDX54 CTXN1 PCDH15 PPIB SIGLEC5 CSAG4 STING1 C1QTNF3 ZSCAN21 MRTO4 GALR2 DGKQ ZNF141 MYO1H ZNF841 ZNF648 MGC16275 DCAKD IL17RE
LARP1BP1 LY6E CEACAM20 OR8H3 DSC1 RPL27A MGC34800 LOC493754 NICOL1 CLDN11 DLX4 CDX1 PTHLH VCX3A TBX2 ABCA12 CGNL1 COX5A PLA2G15 DDT NBPF11 ICAM3 TFAP2E OLIG1 TPSAB1
F2 PSORS1C2 PHOSPHO1 ANKRD20A11P CBX6 CASP16P TNFRSF18 TNP1 PEX16 SCGB1D4 PDE3A ACSL6 ZNF655 IMPG2 IL10RB-DT C2CD4B GPN2 TMEM125 ANO9 SRC ALAS2 PYHIN1 TNS4 RPL29P2 FTSJ3
ALPL PPM1F POLR2I TNS1 FCER1G TRIM29 LSR ANKRD9 DGCR6 OR4D2 MYL6B MPRIP PCDHGB6 CDH22 ASB9 CGAS HSPBP1 LINC00475 INSM2 CNR2 COBL CCDC85B MALL MGAT5B KDM8
ARHGAP33 GDNF HPX C1QTNF12 NOP56P2 ACACA ACTL7A KRTAP5-AS1 EBI3 SPRR1B BRAT1 NIPAL4 THPO CYSRT1 TIPE3 CENPBD2P LOC100131510 MYH14 LAD1 PRRX1 ABI3 ENPP3 SNTA1 MYO5A KRTAP10-5
FLJ22184 ZNF737 PROK1 GLIS2 FAM25A STAB1 C1orf21 CCN4 CD200R1 GAB3 GNG11 MROH6 GREM1 RNH1 PHF12 TBC1D13 TMEM273 EGLN1 IL37 ACTL7B MZB1 HBM SLCO1A2 PRR21 NFIC
SCGB2A2 HNRNPU MAGEB4 ZNF812P RBPMS2 JPH2 GPC3 LCN8 RASL11A JPH3 IRAG1 ABCC12 NAA10 RNF167 GPR150 LBX2-AS1 ZNF117 TMEM151B HLA-K DGAT1 MIA UBA52 LOC730110 SYNPO C5orf46
CHST5 ITIH5 COLEC11 ISLR FLJ36848 RPL23AP82 CSNK1D TRARG1 ZBTB7C-AS2 SYDE1 EGFR AFAP1L1 AMH UTP23 PALM DEFB130A SH3PXD2B CTSV CD40 ITPRID2 EDF1 BOLA3 SLC5A3 SLC2A4RG MAS1
RFX1 LBH FLVCR2 ZNF260 KRT17P5 RNPC3 SF3B4 CLPS PRSS30P ZNF85 EGR1 NFE2 NPIPA3 TMEM72 EPHX3 TMUB1 OR5V1 SCGB3A2 SPINK8 GRIN2D ITGA1 FUZ INSC LOXL2 NUDT16
DGCR6L TMSB4Y SERPINA6 RNF43 OR51Q1 OR6C74 CLECL1 LRRN4CL MYO9B ARHGAP27 EIF3K CDH16 CCDC85C CILP CKMT2 CST6 PMS2P5 MYPOP KNDC1 RPL29 GGACT EDN1 MB MROH7 IPO4
CT62 SEMA6A FGF1 KRTAP5-4 LILRA3 CCL15 ZNF687 LINC02913 WASH7P PRSS57 ZNF479 TTLL8 IFNL1 NET1 LOC729305 IL36G
